Organism: Homo sapiens
Source: miEAA, miRPathDB GO Molecular function mature

microRNAs (1):
hsa-miR-138-5p

microRNA set: intermediate filament binding
